microRNA set: D3Ertd254e
Species: Mus musculus
Database: miEAA, miRTarBase mature

microRNAs (13):
mmu-miR-717, mmu-miR-3473d, mmu-miR-674-5p, mmu-miR-329-3p, mmu-miR-3097-3p, mmu-miR-1912-3p, mmu-miR-669f-3p, mmu-miR-5119, mmu-miR-3071-5p, mmu-miR-495-3p, mmu-miR-362-3p, mmu-miR-1192, mmu-miR-199a-5p
